extracellular space (GO:0005615) (part 2 of 2)
Homo sapiens, miEAA, GO Annotations indirect mature

microRNAs, continued:
hsa-miR-3166, hsa-miR-6886-3p, hsa-miR-933, hsa-miR-1183, hsa-miR-4653-5p, hsa-miR-190a-3p, hsa-miR-6786-5p, hsa-miR-1266-3p, hsa-miR-6731-3p, hsa-miR-6510-5p, hsa-miR-633, hsa-miR-6874-3p, hsa-miR-3156-3p, hsa-miR-4650-5p, hsa-miR-5193, hsa-miR-1273h-5p, hsa-miR-3187-3p, hsa-miR-20b-5p, hsa-miR-107, hsa-miR-128-3p, hsa-miR-4724-3p, hsa-miR-5187-3p, hsa-miR-376b-3p, hsa-miR-195-5p, hsa-miR-4691-5p,
hsa-miR-130a-5p, hsa-miR-596, hsa-miR-6766-3p, hsa-miR-6793-5p, hsa-miR-4314, hsa-miR-582-3p, hsa-miR-8077, hsa-miR-6819-5p, hsa-miR-23b-5p, hsa-miR-4674, hsa-miR-1266-5p, hsa-miR-362-5p, hsa-miR-6507-3p, hsa-miR-148b-5p, hsa-miR-4472, hsa-miR-30b-5p, hsa-miR-6826-3p, hsa-miR-5007-3p, hsa-miR-548am-5p, hsa-miR-133b, hsa-miR-3115, hsa-miR-4734, hsa-miR-5194, hsa-miR-450a-2-3p, hsa-miR-4293,
hsa-miR-652-5p, hsa-miR-1305, hsa-miR-5580-5p, hsa-miR-4763-3p, hsa-miR-187-3p, hsa-miR-3199, hsa-miR-4518, hsa-miR-4648, hsa-miR-4705, hsa-miR-548ah-3p, hsa-miR-7849-3p, hsa-miR-6803-5p, hsa-miR-7975, hsa-miR-5692c, hsa-miR-3928-3p, hsa-miR-221-5p, hsa-miR-4258, hsa-miR-4769-5p, hsa-miR-1288-5p, hsa-miR-6880-3p, hsa-miR-448, hsa-miR-6134, hsa-miR-4450, hsa-miR-7973, hsa-miR-4255,
hsa-miR-7154-5p, hsa-miR-421, hsa-miR-19a-3p, hsa-miR-549a-3p, hsa-miR-5698, hsa-miR-4478, hsa-miR-4711-5p, hsa-miR-4307, hsa-miR-4797-5p, hsa-let-7f-2-3p, hsa-miR-5090, hsa-miR-4632-5p, hsa-miR-4713-3p, hsa-miR-4775, hsa-miR-6795-3p, hsa-miR-141-3p, hsa-miR-4470, hsa-miR-578, hsa-miR-26a-5p, hsa-miR-3924, hsa-miR-5100, hsa-miR-302c-3p, hsa-miR-4695-3p, hsa-miR-6848-3p, hsa-miR-4640-3p,
hsa-miR-497-3p, hsa-miR-5584-5p, hsa-miR-106b-5p, hsa-miR-5087, hsa-miR-548aj-3p, hsa-miR-4527, hsa-miR-520b-3p, hsa-miR-4252, hsa-miR-7111-5p, hsa-miR-5002-3p, hsa-let-7e-5p, hsa-miR-548f-3p, hsa-miR-3155a, hsa-miR-6853-5p, hsa-miR-520g-3p, hsa-miR-411-5p, hsa-miR-6848-5p, hsa-let-7c-5p, hsa-miR-34b-3p, hsa-miR-548ap-3p, hsa-miR-600, hsa-miR-4738-5p, hsa-miR-6855-5p, hsa-miR-6785-5p, hsa-miR-2114-5p,
hsa-miR-2116-3p, hsa-miR-425-5p, hsa-miR-5088-5p, hsa-miR-4999-3p, hsa-miR-1288-3p, hsa-miR-4539, hsa-miR-1252-3p, hsa-miR-1185-1-3p, hsa-miR-1264, hsa-miR-200b-5p, hsa-miR-3191-3p, hsa-miR-3620-3p, hsa-miR-659-3p, hsa-miR-199b-3p, hsa-miR-26b-5p, hsa-miR-181c-3p, hsa-miR-4519, hsa-miR-6086, hsa-miR-4668-5p, hsa-miR-6876-5p, hsa-miR-193a-5p, hsa-miR-3680-3p, hsa-miR-516b-3p, hsa-miR-3910, hsa-miR-6739-5p,
hsa-miR-1233-3p, hsa-miR-149-3p, hsa-miR-6862-5p, hsa-miR-4525, hsa-miR-299-5p, hsa-miR-3151-5p, hsa-miR-518a-5p, hsa-miR-450a-5p, hsa-miR-4283, hsa-miR-548c-5p, hsa-miR-4319, hsa-miR-525-3p, hsa-miR-506-3p, hsa-miR-3915, hsa-miR-4799-5p, hsa-miR-380-3p, hsa-miR-548y, hsa-miR-4720-3p, hsa-miR-3173-3p, hsa-miR-520g-5p, hsa-miR-4747-5p, hsa-miR-5682, hsa-miR-618, hsa-miR-214-3p, hsa-miR-2113,
hsa-miR-576-5p, hsa-miR-449a, hsa-miR-455-5p, hsa-miR-548au-3p, hsa-miR-5681a, hsa-miR-4772-3p, hsa-miR-6500-3p, hsa-miR-219b-5p, hsa-miR-4729, hsa-miR-887-5p, hsa-miR-4425, hsa-miR-675-5p, hsa-miR-3618, hsa-miR-664a-3p, hsa-miR-6717-5p, hsa-miR-6728-5p, hsa-miR-3192-5p, hsa-miR-3977, hsa-miR-5697, hsa-miR-6883-3p, hsa-miR-3938, hsa-miR-4330, hsa-miR-643, hsa-miR-500a-5p, hsa-miR-378h,
hsa-miR-6866-3p, hsa-miR-518f-3p, hsa-miR-27a-5p, hsa-miR-924, hsa-miR-6768-5p, hsa-miR-4309, hsa-miR-466, hsa-miR-30c-5p, hsa-miR-6844, hsa-miR-6818-5p, hsa-miR-548ah-5p, hsa-miR-6777-5p, hsa-miR-4433a-5p, hsa-miR-301b-3p, hsa-miR-219b-3p, hsa-miR-3666, hsa-miR-19a-5p, hsa-miR-34a-5p, hsa-miR-6891-3p, hsa-miR-185-3p, hsa-miR-3912-3p, hsa-miR-4502, hsa-miR-8063, hsa-miR-7702, hsa-miR-4662a-3p,
hsa-miR-3179, hsa-miR-4507, hsa-miR-4477a, hsa-miR-4494, hsa-miR-6855-3p, hsa-miR-7852-3p, hsa-miR-1322, hsa-miR-4733-3p, hsa-miR-6131, hsa-miR-4263, hsa-miR-4672, hsa-miR-409-3p, hsa-miR-423-5p, hsa-miR-4760-5p, hsa-miR-124-3p, hsa-miR-9-5p, hsa-miR-6512-3p, hsa-miR-4781-3p, hsa-miR-548x-3p, hsa-miR-1912-3p, hsa-miR-143-3p, hsa-miR-8071, hsa-miR-4436a, hsa-miR-145-5p, hsa-miR-4776-5p,
hsa-miR-6807-3p, hsa-miR-6728-3p, hsa-miR-4790-3p, hsa-miR-372-3p, hsa-miR-342-5p, hsa-miR-4664-5p, hsa-miR-4797-3p, hsa-miR-2392, hsa-miR-1245b-3p, hsa-miR-3976, hsa-miR-4768-3p, hsa-miR-5702, hsa-miR-27b-5p, hsa-miR-3660, hsa-miR-17-3p, hsa-miR-891a-3p, hsa-miR-4756-5p, hsa-miR-215-3p, hsa-miR-5089-5p, hsa-miR-6878-5p, hsa-miR-654-3p, hsa-miR-148a-3p, hsa-miR-6739-3p, hsa-miR-5007-5p, hsa-miR-4712-3p,
hsa-miR-4297, hsa-miR-331-3p, hsa-miR-4508, hsa-miR-424-5p, hsa-miR-19b-3p, hsa-miR-130b-3p, hsa-miR-762, hsa-miR-1911-3p, hsa-miR-3662, hsa-miR-6838-3p, hsa-miR-188-3p, hsa-miR-4447, hsa-miR-4745-3p, hsa-miR-6836-5p, hsa-miR-190b-5p, hsa-miR-3165, hsa-miR-519d-3p, hsa-miR-657, hsa-miR-3186-3p, hsa-miR-6762-5p, hsa-miR-4464, hsa-miR-4421, hsa-miR-3616-5p, hsa-miR-8082, hsa-miR-485-3p,
hsa-miR-616-5p, hsa-miR-98-5p, hsa-miR-550a-3p, hsa-miR-6842-3p, hsa-miR-455-3p, hsa-miR-1257, hsa-miR-7847-3p, hsa-miR-3683, hsa-miR-664b-5p, hsa-miR-516a-3p, hsa-miR-6071, hsa-miR-6815-3p, hsa-miR-5581-3p, hsa-miR-200a-3p, hsa-miR-3617-5p, hsa-miR-7107-3p, hsa-miR-6801-5p, hsa-miR-548o-3p, hsa-miR-6816-5p, hsa-miR-544a, hsa-miR-4292, hsa-miR-8072, hsa-miR-4509, hsa-miR-3675-3p, hsa-miR-1468-3p,
hsa-miR-4695-5p, hsa-miR-6775-5p, hsa-miR-346, hsa-miR-28-5p, hsa-miR-516a-5p, hsa-miR-1265, hsa-miR-6514-3p, hsa-miR-4796-3p, hsa-miR-6834-3p, hsa-miR-381-3p, hsa-miR-4749-5p, hsa-miR-548av-5p, hsa-miR-433-5p, hsa-miR-6748-3p, hsa-miR-6885-5p, hsa-miR-7977, hsa-miR-1251-5p, hsa-miR-3065-5p, hsa-miR-7151-5p, hsa-miR-6878-3p, hsa-miR-943, hsa-miR-6894-3p, hsa-miR-4325, hsa-miR-6508-3p, hsa-miR-143-5p,
hsa-miR-4302, hsa-miR-764, hsa-miR-6735-3p, hsa-miR-136-5p, hsa-miR-6817-5p, hsa-miR-885-3p, hsa-miR-4690-3p, hsa-miR-92b-5p, hsa-miR-3129-3p, hsa-miR-502-5p, hsa-miR-378a-3p, hsa-miR-6883-5p, hsa-miR-2682-3p, hsa-miR-6759-3p, hsa-miR-6088, hsa-miR-3922-5p, hsa-miR-199a-3p, hsa-miR-6882-3p, hsa-miR-4326, hsa-miR-6877-3p, hsa-miR-6775-3p, hsa-miR-520f-5p, hsa-miR-580-5p, hsa-miR-6499-3p, hsa-miR-1289,
hsa-miR-7109-5p, hsa-miR-5003-3p, hsa-miR-605-3p, hsa-miR-491-5p, hsa-miR-4276, hsa-miR-8068, hsa-miR-4732-3p, hsa-miR-4778-3p, hsa-miR-6798-5p, hsa-miR-4279, hsa-miR-1272, hsa-miR-6895-3p, hsa-miR-3149, hsa-miR-93-5p, hsa-miR-433-3p, hsa-miR-5197-3p, hsa-miR-6769b-3p, hsa-miR-3940-5p, hsa-miR-6796-5p, hsa-miR-26b-3p, hsa-miR-1915-5p, hsa-miR-6871-3p, hsa-miR-6511a-3p, hsa-miR-7114-5p, hsa-miR-1468-5p,
hsa-miR-450b-5p, hsa-miR-302d-5p, hsa-miR-514b-5p, hsa-miR-1292-5p, hsa-miR-125b-5p, hsa-miR-660-3p, hsa-miR-935, hsa-miR-5089-3p, hsa-miR-6804-3p, hsa-miR-6501-3p, hsa-miR-5699-3p, hsa-miR-1913, hsa-miR-1249-5p, hsa-miR-4772-5p, hsa-miR-548ap-5p, hsa-miR-4530, hsa-miR-6821-3p, hsa-miR-30c-2-3p, hsa-miR-509-3-5p, hsa-miR-4446-5p, hsa-miR-7112-3p, hsa-miR-4789-5p, hsa-miR-671-3p, hsa-miR-4300, hsa-miR-4487,
hsa-miR-6068, hsa-miR-216b-3p, hsa-miR-892c-5p, hsa-miR-548at-3p, hsa-miR-5708, hsa-miR-3196, hsa-miR-6758-3p, hsa-miR-6836-3p, hsa-miR-1236-5p, hsa-miR-582-5p, hsa-miR-4794, hsa-miR-1244, hsa-miR-6800-5p, hsa-miR-181a-2-3p, hsa-miR-23a-5p, hsa-miR-4485-5p, hsa-miR-6796-3p, hsa-miR-4278, hsa-miR-889-5p, hsa-miR-3150a-3p, hsa-miR-4265, hsa-miR-424-3p, hsa-miR-6887-5p, hsa-miR-6753-5p, hsa-miR-548at-5p,
hsa-miR-181b-3p, hsa-miR-4738-3p, hsa-miR-6085, hsa-miR-664a-5p, hsa-miR-6165, hsa-miR-6780a-3p, hsa-miR-7152-5p, hsa-miR-6764-3p, hsa-miR-6771-5p, hsa-miR-1206, hsa-miR-4649-3p, hsa-miR-196b-5p, hsa-miR-4656, hsa-miR-5699-5p, hsa-miR-208b-5p, hsa-miR-1260b, hsa-miR-1247-5p, hsa-miR-6781-3p, hsa-miR-10b-3p, hsa-miR-659-5p, hsa-miR-6856-5p, hsa-miR-6729-3p, hsa-miR-326, hsa-miR-6733-3p, hsa-miR-516b-5p,
hsa-miR-5584-3p, hsa-miR-508-3p, hsa-miR-5705, hsa-miR-548ay-5p, hsa-miR-6499-5p, hsa-miR-4670-3p, hsa-miR-548ab, hsa-miR-296-3p, hsa-miR-4251, hsa-miR-942-5p, hsa-miR-8083, hsa-miR-101-5p, hsa-miR-512-3p, hsa-miR-6751-3p, hsa-miR-323b-3p, hsa-miR-6757-5p, hsa-miR-555, hsa-miR-6744-5p, hsa-miR-508-5p, hsa-miR-544b, hsa-miR-141-5p, hsa-miR-4537, hsa-miR-6884-5p, hsa-miR-7850-5p, hsa-miR-4439,
hsa-miR-6732-3p, hsa-miR-3925-3p, hsa-miR-4743-5p, hsa-miR-8084, hsa-miR-6752-3p, hsa-miR-1470, hsa-miR-876-3p, hsa-miR-8080, hsa-miR-125b-2-3p, hsa-miR-4676-3p, hsa-miR-208a-5p, hsa-miR-146a-3p, hsa-miR-8075, hsa-miR-19b-1-5p, hsa-miR-520h, hsa-miR-6872-5p, hsa-miR-383-3p, hsa-miR-127-3p, hsa-miR-6762-3p, hsa-miR-4791, hsa-miR-4646-5p, hsa-miR-7848-3p, hsa-miR-4510, hsa-miR-504-3p, hsa-miR-2681-5p,
hsa-miR-4653-3p, hsa-miR-556-5p, hsa-miR-4520-3p, hsa-miR-6508-5p, hsa-miR-506-5p, hsa-miR-613, hsa-miR-3942-5p, hsa-miR-624-3p, hsa-miR-7-2-3p, hsa-miR-7107-5p, hsa-miR-3192-3p, hsa-miR-125a-5p, hsa-miR-769-5p, hsa-miR-4451, hsa-miR-218-1-3p, hsa-miR-711, hsa-miR-4285, hsa-miR-5696, hsa-miR-301a-5p, hsa-miR-877-3p, hsa-miR-500a-3p, hsa-miR-6893-5p, hsa-miR-4312, hsa-miR-6722-3p, hsa-miR-1293,
hsa-miR-1295b-3p, hsa-miR-5588-3p, hsa-miR-4652-5p, hsa-miR-6895-5p, hsa-miR-4484, hsa-miR-628-5p, hsa-miR-3914, hsa-miR-7155-5p, hsa-miR-4661-3p, hsa-miR-548az-5p, hsa-miR-181b-2-3p, hsa-miR-934, hsa-miR-4765, hsa-miR-3960, hsa-miR-4723-3p, hsa-miR-325, hsa-miR-6861-3p, hsa-miR-30a-3p, hsa-miR-4697-5p, hsa-miR-6720-5p, hsa-miR-8054, hsa-miR-2681-3p, hsa-miR-548ad-3p, hsa-miR-5011-5p, hsa-miR-1207-3p,
hsa-miR-2114-3p, hsa-miR-7159-3p, hsa-miR-197-5p, hsa-miR-3692-3p, hsa-miR-1255b-2-3p, hsa-miR-18a-3p, hsa-miR-206, hsa-miR-4795-3p, hsa-miR-365b-3p, hsa-miR-503-3p, hsa-miR-6840-5p, hsa-miR-7162-5p, hsa-miR-6864-5p, hsa-miR-328-5p, hsa-miR-3664-3p, hsa-miR-4471, hsa-miR-557, hsa-miR-134-3p, hsa-miR-523-3p, hsa-miR-3140-5p, hsa-miR-1184, hsa-miR-4668-3p, hsa-miR-4708-5p, hsa-miR-548aq-3p, hsa-miR-3184-5p,
hsa-miR-135a-3p, hsa-miR-4749-3p, hsa-miR-885-5p, hsa-miR-4320, hsa-miR-1827, hsa-miR-92a-1-5p, hsa-miR-6747-3p, hsa-miR-4742-3p, hsa-miR-6841-3p, hsa-miR-378d, hsa-miR-134-5p, hsa-miR-708-3p, hsa-miR-6873-5p, hsa-miR-301b-5p, hsa-miR-367-3p, hsa-miR-1226-5p, hsa-miR-302c-5p, hsa-miR-522-5p, hsa-miR-132-5p, hsa-miR-494-3p, hsa-miR-597-3p, hsa-miR-4524a-5p, hsa-miR-3615, hsa-miR-489-3p, hsa-miR-126-3p,
hsa-miR-1185-2-3p, hsa-miR-363-3p, hsa-miR-6807-5p, hsa-miR-6516-3p, hsa-miR-8052, hsa-miR-4639-5p, hsa-miR-6822-3p, hsa-miR-550b-3p, hsa-miR-802, hsa-miR-6869-5p, hsa-miR-6827-5p, hsa-miR-3142, hsa-miR-5591-3p, hsa-miR-6757-3p, hsa-miR-6083, hsa-miR-4720-5p, hsa-miR-6129, hsa-miR-592, hsa-miR-31-5p, hsa-miR-3937, hsa-miR-329-3p, hsa-miR-99a-5p, hsa-miR-641, hsa-miR-3185, hsa-miR-3193,
hsa-miR-514a-3p, hsa-miR-301a-3p, hsa-miR-23a-3p, hsa-miR-4516, hsa-miR-335-3p, hsa-miR-6856-3p, hsa-miR-1972, hsa-miR-4731-5p, hsa-miR-1202, hsa-miR-4418, hsa-miR-6791-5p, hsa-miR-3679-5p, hsa-miR-328-3p, hsa-miR-4462, hsa-miR-4522, hsa-miR-4693-5p, hsa-miR-6719-3p, hsa-miR-4750-5p, hsa-miR-5587-5p, hsa-miR-4520-5p, hsa-miR-186-5p, hsa-miR-3126-5p, hsa-miR-598-5p, hsa-miR-6749-5p, hsa-miR-605-5p,
hsa-miR-524-5p, hsa-miR-219a-2-3p, hsa-miR-4642, hsa-miR-6857-5p, hsa-miR-3121-5p, hsa-miR-1306-5p, hsa-miR-216a-5p, hsa-miR-1256, hsa-miR-25-5p, hsa-miR-4436b-5p, hsa-miR-6089, hsa-miR-4528, hsa-miR-345-3p, hsa-miR-3605-3p, hsa-miR-548ar-5p, hsa-miR-3689a-3p, hsa-miR-4304, hsa-miR-151b, hsa-miR-6790-3p, hsa-miR-3909, hsa-miR-3139, hsa-miR-4665-5p, hsa-miR-371a-3p, hsa-miR-5694, hsa-miR-34c-3p,
hsa-miR-6889-3p, hsa-miR-1243, hsa-miR-4259, hsa-miR-514a-5p, hsa-miR-6768-3p, hsa-miR-6511a-5p, hsa-miR-4284, hsa-let-7i-5p, hsa-miR-211-3p, hsa-miR-2117, hsa-miR-874-3p, hsa-miR-6515-3p, hsa-miR-1296-5p, hsa-miR-548l, hsa-miR-548t-5p, hsa-miR-4681, hsa-miR-3907, hsa-miR-1261, hsa-miR-4469, hsa-miR-25-3p, hsa-miR-5739, hsa-miR-96-5p, hsa-miR-1228-5p, hsa-miR-518c-5p, hsa-miR-4798-5p,
hsa-miR-518f-5p, hsa-miR-1204, hsa-miR-5000-3p, hsa-miR-6754-5p, hsa-miR-513a-3p, hsa-miR-6890-3p, hsa-miR-106a-5p, hsa-miR-6720-3p, hsa-miR-6075, hsa-miR-6852-5p, hsa-miR-155-3p, hsa-miR-192-3p, hsa-miR-6888-3p, hsa-miR-4717-5p, hsa-miR-4313, hsa-miR-5684, hsa-miR-5587-3p, hsa-miR-4433b-3p, hsa-miR-4726-5p, hsa-miR-6760-5p, hsa-miR-501-3p, hsa-miR-6779-3p, hsa-miR-4640-5p, hsa-miR-4728-5p, hsa-miR-219a-1-3p,
hsa-miR-6784-3p, hsa-miR-210-5p, hsa-miR-4491, hsa-miR-891b, hsa-miR-4710, hsa-miR-4457, hsa-miR-3125, hsa-miR-4751, hsa-miR-5196-3p, hsa-miR-647, hsa-miR-5580-3p, hsa-miR-6776-5p, hsa-miR-6809-3p, hsa-miR-4692, hsa-miR-6774-5p, hsa-miR-1324, hsa-miR-4272, hsa-miR-4776-3p, hsa-miR-6818-3p, hsa-miR-370-5p, hsa-miR-1296-3p, hsa-miR-6835-5p, hsa-miR-487b-3p, hsa-miR-4646-3p, hsa-miR-6886-5p,
hsa-miR-1911-5p, hsa-miR-488-3p, hsa-miR-200c-5p, hsa-miR-4683, hsa-miR-450a-1-3p, hsa-miR-548j-5p, hsa-miR-3605-5p, hsa-miR-4777-5p, hsa-miR-3606-5p, hsa-miR-6885-3p, hsa-miR-3664-5p, hsa-miR-200b-3p, hsa-miR-103b, hsa-miR-3162-3p, hsa-miR-1263, hsa-miR-96-3p, hsa-miR-6825-5p, hsa-miR-4294, hsa-miR-4275, hsa-miR-129-5p, hsa-miR-519d-5p, hsa-miR-548o-5p, hsa-miR-606, hsa-miR-6858-5p, hsa-miR-4789-3p,
hsa-miR-765, hsa-miR-4678, hsa-miR-3170, hsa-miR-5585-3p, hsa-miR-668-5p, hsa-miR-4492, hsa-miR-3155b, hsa-miR-5689, hsa-miR-135a-5p, hsa-miR-3913-3p, hsa-miR-1207-5p, hsa-miR-6081, hsa-miR-4632-3p, hsa-miR-642b-3p, hsa-miR-615-5p, hsa-miR-3122, hsa-miR-4452, hsa-miR-503-5p, hsa-miR-3529-3p, hsa-miR-1255b-5p, hsa-miR-4434, hsa-miR-16-2-3p, hsa-miR-4700-5p, hsa-miR-3688-3p, hsa-miR-6765-5p,
hsa-miR-3670, hsa-miR-3195, hsa-miR-4800-5p, hsa-miR-6080, hsa-miR-99b-3p, hsa-miR-98-3p, hsa-miR-20b-3p, hsa-miR-203a-5p, hsa-miR-1250-5p, hsa-miR-4639-3p, hsa-miR-7160-5p, hsa-miR-513a-5p, hsa-miR-449c-5p, hsa-let-7d-5p, hsa-miR-604, hsa-miR-3678-3p, hsa-miR-1910-5p, hsa-miR-6857-3p, hsa-miR-4708-3p, hsa-miR-3620-5p, hsa-miR-6769a-3p, hsa-miR-6513-5p, hsa-miR-1539, hsa-miR-4493, hsa-miR-4666a-5p,
hsa-let-7b-5p, hsa-miR-550b-2-5p, hsa-miR-629-3p, hsa-miR-4774-5p, hsa-miR-4707-3p, hsa-miR-1229-3p, hsa-miR-1197, hsa-miR-4781-5p, hsa-miR-7109-3p, hsa-miR-590-3p, hsa-miR-6867-3p, hsa-miR-6773-5p, hsa-miR-135b-3p, hsa-miR-493-5p, hsa-miR-1298-5p, hsa-miR-548aj-5p, hsa-miR-4641, hsa-miR-452-3p, hsa-miR-6791-3p, hsa-miR-5685, hsa-miR-3145-5p, hsa-miR-6750-3p, hsa-miR-548d-3p, hsa-miR-4463, hsa-miR-3153,
hsa-miR-642a-3p, hsa-miR-4715-3p, hsa-miR-542-5p, hsa-miR-4323, hsa-miR-4638-5p, hsa-miR-5590-3p, hsa-miR-4301, hsa-miR-6872-3p, hsa-miR-3917, hsa-miR-4308, hsa-miR-4658, hsa-miR-4291, hsa-miR-7158-3p, hsa-miR-147a, hsa-miR-376a-3p, hsa-miR-330-5p, hsa-miR-302b-5p, hsa-miR-6074, hsa-miR-554, hsa-miR-655-3p, hsa-miR-202-3p, hsa-miR-3622b-5p, hsa-miR-663a, hsa-miR-5001-5p, hsa-miR-6769a-5p,
hsa-miR-6787-3p, hsa-miR-620, hsa-miR-4466, hsa-miR-16-1-3p, hsa-miR-130a-3p, hsa-miR-4771, hsa-miR-7843-5p, hsa-miR-5700, hsa-miR-194-3p, hsa-miR-4535, hsa-miR-18b-5p, hsa-miR-551a, hsa-miR-6835-3p, hsa-miR-3143, hsa-miR-6755-5p, hsa-miR-3978, hsa-miR-4423-3p, hsa-miR-105-5p, hsa-miR-5192, hsa-miR-1228-3p, hsa-miR-4433a-3p, hsa-miR-4659a-5p, hsa-miR-6772-3p, hsa-miR-4277, hsa-miR-548t-3p,
hsa-miR-587, hsa-miR-4645-3p, hsa-miR-6727-5p, hsa-miR-5004-5p, hsa-miR-5000-5p, hsa-miR-1237-3p, hsa-miR-548d-5p, hsa-miR-454-5p, hsa-miR-9-3p, hsa-miR-574-3p, hsa-miR-3201, hsa-miR-122-3p, hsa-miR-562, hsa-miR-3118, hsa-miR-1284, hsa-miR-6505-3p, hsa-miR-3668, hsa-miR-1587, hsa-miR-4666b, hsa-miR-654-5p, hsa-miR-658, hsa-miR-345-5p, hsa-miR-4286, hsa-miR-6732-5p, hsa-miR-6850-5p,
hsa-miR-432-3p, hsa-miR-4299, hsa-miR-6876-3p, hsa-miR-567, hsa-miR-2053, hsa-miR-6748-5p, hsa-miR-7974, hsa-miR-6824-5p, hsa-miR-1307-3p, hsa-miR-548e-5p, hsa-miR-3679-3p, hsa-miR-645, hsa-miR-8070, hsa-miR-5582-3p, hsa-miR-548n, hsa-miR-6782-3p, hsa-miR-4460, hsa-miR-4486, hsa-miR-410-3p, hsa-miR-627-3p, hsa-miR-6514-5p, hsa-miR-7161-3p, hsa-miR-4701-3p, hsa-miR-8076, hsa-miR-660-5p,
hsa-miR-4271, hsa-miR-8055, hsa-miR-181d-3p, hsa-miR-1-3p, hsa-miR-6132, hsa-miR-367-5p, hsa-miR-365a-3p, hsa-miR-148a-5p, hsa-miR-3187-5p, hsa-miR-6868-3p, hsa-miR-877-5p, hsa-miR-4296, hsa-miR-3160-5p, hsa-miR-890, hsa-miR-8062, hsa-miR-6828-3p, hsa-miR-6749-3p, hsa-miR-219a-5p, hsa-miR-4744, hsa-miR-637, hsa-miR-6830-5p, hsa-miR-548f-5p, hsa-miR-3942-3p, hsa-miR-4709-5p, hsa-miR-374a-5p,
hsa-miR-4709-3p, hsa-miR-5196-5p, hsa-miR-599, hsa-miR-6806-3p, hsa-miR-92a-2-5p, hsa-miR-656-3p, hsa-miR-4534, hsa-miR-1253, hsa-miR-520a-3p, hsa-miR-191-3p, hsa-miR-6738-5p, hsa-miR-4685-3p, hsa-miR-1268a, hsa-miR-548aq-5p, hsa-miR-7160-3p, hsa-miR-4310, hsa-miR-6793-3p, hsa-miR-6893-3p, hsa-miR-1295b-5p, hsa-miR-3944-3p, hsa-miR-548p, hsa-miR-217-5p, hsa-miR-1233-5p, hsa-miR-873-5p, hsa-miR-1238-3p,
hsa-miR-4423-5p, hsa-miR-3151-3p, hsa-miR-4467, hsa-miR-6869-3p, hsa-miR-3935, hsa-miR-212-3p, hsa-miR-518d-5p, hsa-miR-3939, hsa-miR-4735-5p, hsa-miR-6821-5p, hsa-miR-4769-3p, hsa-miR-4634, hsa-miR-4663, hsa-miR-4647, hsa-miR-6734-5p, hsa-miR-4782-3p, hsa-miR-574-5p, hsa-miR-3147, hsa-miR-3128, hsa-miR-4446-3p, hsa-miR-4793-3p, hsa-miR-6867-5p, hsa-miR-8073, hsa-miR-4448, hsa-miR-3188,
hsa-miR-183-3p, hsa-miR-152-3p, hsa-miR-6715a-3p, hsa-miR-4787-5p, hsa-miR-6774-3p, hsa-miR-571, hsa-miR-498-5p, hsa-miR-3652, hsa-miR-541-3p, hsa-miR-5583-3p, hsa-miR-513b-5p, hsa-miR-6770-5p, hsa-miR-7152-3p, hsa-miR-8057, hsa-miR-335-5p, hsa-miR-6891-5p, hsa-miR-572, hsa-miR-4690-5p, hsa-miR-6884-3p, hsa-miR-3180-5p, hsa-miR-146b-5p, hsa-miR-3680-5p, hsa-miR-6870-5p, hsa-miR-6133, hsa-miR-6889-5p,
hsa-miR-588, hsa-miR-20a-5p, hsa-miR-6849-3p, hsa-miR-5094, hsa-miR-651-3p, hsa-miR-449b-5p, hsa-miR-510-5p, hsa-miR-3134, hsa-miR-320a-3p, hsa-miR-548c-3p, hsa-miR-4762-3p, hsa-miR-6501-5p, hsa-miR-485-5p, hsa-miR-27a-3p, hsa-miR-509-5p, hsa-miR-1273h-3p, hsa-miR-4700-3p, hsa-miR-4693-3p, hsa-miR-410-5p, hsa-miR-4667-3p, hsa-miR-365b-5p, hsa-miR-6777-3p, hsa-miR-4787-3p, hsa-miR-130b-5p, hsa-miR-324-3p,
hsa-miR-517-5p, hsa-miR-4711-3p, hsa-miR-6747-5p, hsa-miR-5695, hsa-miR-568, hsa-miR-1199-3p, hsa-miR-33b-3p, hsa-miR-4704-3p, hsa-miR-670-5p, hsa-miR-324-5p, hsa-miR-3919, hsa-miR-3190-5p, hsa-miR-2110, hsa-miR-6837-5p, hsa-miR-649, hsa-miR-153-5p, hsa-miR-6076, hsa-miR-422a, hsa-miR-3674, hsa-miR-3975, hsa-miR-3686, hsa-miR-150-5p, hsa-miR-192-5p, hsa-miR-4317, hsa-miR-136-3p,
hsa-miR-548av-3p, hsa-miR-6845-3p, hsa-miR-4503, hsa-miR-3941, hsa-miR-6760-3p, hsa-miR-34c-5p, hsa-miR-7976, hsa-miR-4635, hsa-miR-4714-3p, hsa-miR-4266, hsa-miR-3178, hsa-miR-4513, hsa-miR-6773-3p, hsa-miR-4716-5p, hsa-miR-205-5p, hsa-miR-6875-5p, hsa-miR-4757-5p, hsa-miR-3650, hsa-miR-330-3p, hsa-miR-4420, hsa-miR-302e, hsa-miR-195-3p, hsa-miR-30d-5p, hsa-miR-548w, hsa-miR-4785,
hsa-miR-6500-5p, hsa-miR-3681-3p, hsa-miR-558, hsa-miR-892b, hsa-miR-30a-5p, hsa-miR-2276-3p, hsa-miR-4742-5p, hsa-miR-8065, hsa-miR-638, hsa-miR-29a-3p, hsa-miR-4773, hsa-miR-3162-5p, hsa-miR-4795-5p, hsa-miR-1976, hsa-miR-744-5p, hsa-miR-6830-3p, hsa-miR-597-5p, hsa-miR-5690, hsa-miR-7112-5p, hsa-miR-132-3p, hsa-miR-548bb-5p, hsa-miR-122b-5p, hsa-miR-3655, hsa-miR-6797-3p, hsa-miR-653-5p,
hsa-miR-133a-3p, hsa-miR-106b-3p, hsa-miR-6789-3p, hsa-miR-4764-5p, hsa-miR-4524b-3p
